Gene list: Osteochondropathies
Species: Homo sapiens
Database: Enrichr library PheWeb 2019
Set type: genes mapped to variants associated with a trait
Resource: http://pheweb.sph.umich.edu/

Genes (21):
ABHD5, ACAN, ATXN1, BOD1L1, CAT, COBL, DCAF4L2, DMD, FAM47B, FGFBP3, GNGT1, GRM7, HLA-DQA1, MAP3K7, MED16, OR5V1, SART1, SP1, TAS2R41, VWF, ZNF716
